# lacrimal gland development (GO:0032808)

Organism: Rattus norvegicus
Source: miEAA, GO Annotations indirect mature

microRNAs (1):
- rno-miR-101a-3p
